Organism: Saccharomyces cerevisiae S288C
Source: Gene Ontology annotations
Aspect: molecular function
Evidence codes: IBA biological aspect of ancestor; IDA direct assay; IEA electronic annotation; RCA reviewed computational analysis

Genes annotated directly (1):
- HIS7: enables, IDA PMID:10733892; IEA; IBA; RCA (part of nucleotide biosynthetic process; occurs in cytosol; has input L-glutamine zwitterion; has input 5-[(5-phospho-1-deoxy-D-ribulos-1-ylimino)methylamino]-1-(5-phospho-beta-D-ribosyl)imidazole-4-carboxamide(4-); has output hydron)

GO term: imidazoleglycerol-phosphate synthase activity
Catalysis of the reaction: phosphoribulosylformimino-AICAR-P + L-glutamine = D-erythro-imidazole-glycerol-phosphate + aminoimidazole carboxamide ribonucleotide + L-glutamate + 2 H+.
Identifier: GO:0000107
Synonyms: imidazole glycerol phosphate synthase activity; imidazoleglycerol phosphate synthase activity
Parent terms: is a pentosyltransferase activity
